dynein axonemal particle
Xenopus tropicalis, Gene Ontology annotations

An aggregation of axonemal dyneins, their specific assembly factors, and broadly-acting chaperones that is located in the cytoplasm.

Identifier: GO:0120293
Parent terms: is a intracellular membraneless organelle; part of cytoplasm
Aspect: cellular component
Evidence codes: IEA electronic annotation; ISS sequence or structural similarity

Genes annotated directly (3):
- dnaaf11 (dynein axonemal assembly factor 11): located in, ISS; IEA
- dnaaf2 (dynein, axonemal, assembly factor 2): located in, ISS; IEA
- dnaaf10 (dynein axonemal assembly factor 10): located in, ISS; IEA

Genes annotated directly: located in, IEA (9):
ruvbl1, dnaaf8, dnaaf3, ruvbl2, dnaaf4, zmynd10, wdr18, stip1, dnai4
